Organism: Danio rerio
Source: Alliance of Genome Resources disease annotations
Evidence codes: IEA electronic annotation

Associated genes (1):
- chrnd (cholinergic receptor nicotinic delta subunit): implicated via orthology, IEA based on CHRND (Hsa)

Disease: congenital myasthenic syndrome 3B
A congenital myasthenic syndrome characterized by autosomal recessive inheritance of postsynaptic neuromuscular junction defects resulting in rapid decay in endplate current and a failure to reach the threshold for depolarization and early onset progressive muscular weakness that has material basis in homozygous or compound heterozygous mutation in the CHRND gene on chromosome 2q37.
Identifier: DOID:0110665
Synonyms: CMS3B; congenital myasthenic syndrome 3B, fast-channel
Parent terms: is a autosomal recessive disease; is a congenital myasthenic syndrome; is a Congenital Myasthenic Syndrome, Fast-Channel
